Set: PMC7849182 F8
Species: Homo sapiens
Database: Enrichr library PFOCR Pathways 2023
Study: PMC7849182
Set type: genes read from a pathway figure of a published paper
Resource: https://pfocr.wikipathways.org/

Genes (11):
DAXX F2 GRB2 JAK2 MAK MTOR MYD88 NLK TLR4 TOLLIP TRA
